# primary effusion lymphoma cell line

Organism: Homo sapiens
Source: Harmonizome dataset TISSUES Text-mining Tissue Protein Expression Evidence Scores
Set type: tissue
Association: protein-tissue associations from automated text-mining of biomedical literature
Measurement: association by text-mining

Primary effusion lymphoma (PEL) is a peculiar type of B cell non-Hodgkin lymphoma (NHL) that has been recently recognized as an individual clinico-pathologic category based on the consistent infection of the tumor clone by human herpesvirus type-8 (HHV-8) and the distinctiveness of its clinical and biologic features. Although immunogenotypic studies have confirmed that PEL belongs in all cases to the B cell lineage, the overwhelming majority of cases exhibit a non-B, non-T (ie indeterminate) phenotype, lacking expression of surface immunoglobulins and common B cell associated antigens. (BRENDA Tissue and Enzyme Source Ontology, BTO_0002719)

Genes (116):
- VIL1 (villin 1)
- CHMP2A (charged multivesicular body protein 2A)
- FAM120C (family with sequence similarity 120 member C)
- DNAJB11 (DnaJ heat shock protein family (Hsp40) member B11)
- SECTM1 (secreted and transmembrane 1)
- SRP72 (signal recognition particle 72)
- WARS1 (tryptophanyl-tRNA synthetase 1)
- IL6 (interleukin 6)
- CORO1C (coronin 1C)
- RPL34 (ribosomal protein L34)
- IRF4 (interferon regulatory factor 4)
- DDX24 (DEAD-box helicase 24)
- IKBKB (inhibitor of nuclear factor kappa B kinase subunit beta)
- MNDA (myeloid cell nuclear differentiation antigen)
- KCP (kielin cysteine rich BMP regulator)
- DHFR (dihydrofolate reductase)
- CDK6 (cyclin dependent kinase 6)
- CDKN1B (cyclin dependent kinase inhibitor 1B)
- POU2AF1 (POU class 2 homeobox associating factor 1)
- CORO1A (coronin 1A)
- RNF31 (ring finger protein 31)
- SKP2 (S-phase kinase associated protein 2)
- HAX1 (HCLS1 associated protein X-1)
- NUP153 (nucleoporin 153)
- JAK3 (Janus kinase 3)
- FLT1 (fms related receptor tyrosine kinase 1)
- XIAP (X-linked inhibitor of apoptosis)
- TNFSF10 (TNF superfamily member 10)
- NFKBIA (NFKB inhibitor alpha)
- BRD4 (bromodomain containing 4)
- ANG (angiogenin)
- IFNA1 (interferon alpha 1)
- PAX5 (paired box 5)
- PABPC1 (poly(A) binding protein cytoplasmic 1)
- RBSN (rabenosyn, RAB effector)
- DGCR8 (DGCR8 microprocessor complex subunit)
- CCND2 (cyclin D2)
- CASP8 (caspase 8)
- DAXX (death domain associated protein)
- BAD (BCL2 associated agonist of cell death)
- TSG101 (tumor susceptibility 101)
- PRDM1 (PR/SET domain 1)
- DROSHA (drosha ribonuclease III)
- CDK4 (cyclin dependent kinase 4)
- ITGAL (integrin subunit alpha L)
- HSP90AB1 (heat shock protein 90 alpha family class B member 1)
- VEGFA (vascular endothelial growth factor A)
- TRAF1 (TNF receptor associated factor 1)
- CDK2 (cyclin dependent kinase 2)
- CD58 (CD58 molecule)
- AKT1 (AKT serine/threonine kinase 1)
- TP53 (tumor protein p53)
- SPI1 (Spi-1 proto-oncogene)
- ICAM1 (intercellular adhesion molecule 1)
- CCR8 (C-C motif chemokine receptor 8)
- ATN1 (atrophin 1)
- CD38 (CD38 molecule)
- PML (PML nuclear body scaffold)
- BAX (BCL2 associated X, apoptosis regulator)
- RNASEL (ribonuclease L)
- VEGFB (vascular endothelial growth factor B)
- PTEN (phosphatase and tensin homolog)
- DNAJB1 (DnaJ heat shock protein family (Hsp40) member B1)
- CASP3 (caspase 3)
- BCL6 (BCL6 transcription repressor)
- TYMS (thymidylate synthetase)
- TAT (tyrosine aminotransferase)
- SHMT1 (serine hydroxymethyltransferase 1)
- RIPK1 (receptor interacting serine/threonine kinase 1)
- MDM2 (MDM2 proto-oncogene)
- CCR5 (C-C motif chemokine receptor 5)
- TNFRSF10B (TNF receptor superfamily member 10b)
- IRF7 (interferon regulatory factor 7)
- MAP2K1 (mitogen-activated protein kinase kinase 1)
- CYCS (cytochrome c, somatic)
- MGMT (O-6-methylguanine-DNA methyltransferase)
- HSP90AA1 (heat shock protein 90 alpha family class A member 1)
- PDLIM7 (PDZ and LIM domain 7)
- CIITA (class II major histocompatibility complex transactivator)
- GSTA3 (glutathione S-transferase alpha 3)
- OSM (oncostatin M)
- GSTA4 (glutathione S-transferase alpha 4)
- GSTA2 (glutathione S-transferase alpha 2)
- CD2 (CD2 molecule)
- GSTA1 (glutathione S-transferase alpha 1)
- PPIG (peptidylprolyl isomerase G)
- BIRC2 (baculoviral IAP repeat containing 2)
- ICAM2 (intercellular adhesion molecule 2)
- CYP2B6 (cytochrome P450 family 2 subfamily B member 6)
- NOTCH1 (notch receptor 1)
- PIK3CA (phosphatidylinositol-4,5-bisphosphate 3-kinase catalytic subunit alpha)
- CTNNB1 (catenin beta 1)
- PLAU (plasminogen activator, urokinase)
- CYGB (cytoglobin)
- RPS6 (ribosomal protein S6)
- H2AC20 (H2A clustered histone 20)
- H2AC18 (H2A clustered histone 18)
- H2AC19 (H2A clustered histone 19)
- KRT19 (keratin 19)
- HNF1A (HNF1 homeobox A)
- CDKN2A (cyclin dependent kinase inhibitor 2A)
- IL18 (interleukin 18)
- CFTR (CF transmembrane conductance regulator)
- ACTB (actin beta)
- ACTG1 (actin gamma 1)
- CDKN1A (cyclin dependent kinase inhibitor 1A)
- CYP1A1 (cytochrome P450 family 1 subfamily A member 1)
- B2M (beta-2-microglobulin)
- INSR (insulin receptor)
- HSPA4 (heat shock protein family A (Hsp70) member 4)
- IL10 (interleukin 10)
- F8 (coagulation factor VIII)
- ALB (albumin)
- IL4 (interleukin 4)
- CD68 (CD68 molecule)
- TF (transferrin)
